Organism: Mus musculus
Source: miEAA, miRPathDB GO Biological process mature

microRNAs (3):
mmu-miR-1897-5p, mmu-miR-211-5p, mmu-miR-378b

microRNA set: endosome organization
